# S-Apomorphine

Organism: Homo sapiens
Source: Probes & Drugs

Targets (26):
- HPGD (15-hydroxyprostaglandin dehydrogenase): biochemical pActivity 5.6
- ALOX12 (arachidonate 12-lipoxygenase, 12S type): biochemical pActivity 4.4
- KMT2A (lysine methyltransferase 2A): biochemical pActivity 4.45
- ALDH1A1 (aldehyde dehydrogenase 1 family member A1): biochemical pActivity 4.6
- ALOX15 (arachidonate 15-lipoxygenase): biochemical pActivity 5.75
- FBXO3 (F-box protein 3): biochemical pActivity 4.6
- KDM4E (lysine demethylase 4E): biochemical pActivity 4.5
- CYP1A2 (cytochrome P450 family 1 subfamily A member 2): biochemical pActivity 4.9
- MAPT (microtubule associated protein tau): biochemical pActivity 4.55
- HSD17B10 (hydroxysteroid 17-beta dehydrogenase 10): biochemical pActivity 5.25
- CYP3A4 (cytochrome P450 family 3 subfamily A member 4): biochemical pActivity 5.9
- FFP: biochemical pActivity 4.2
- DRD1 (dopamine receptor D1): inhibitor; biochemical pActivity 5.48
- MAPK1 (mitogen-activated protein kinase 1): biochemical pActivity 4.4
- CYP2C9 (cytochrome P450 family 2 subfamily C member 9): biochemical pActivity 4.4
- PKM (pyruvate kinase M1/2): biochemical pActivity 5.8
- MDM2 (MDM2 proto-oncogene): biochemical pActivity 6.76
- CHRM1 (cholinergic receptor muscarinic 1): biochemical pActivity 8.25
- RORC (RAR related orphan receptor C): biochemical pActivity 4.45
- NFKB1 (nuclear factor kappa B subunit 1): biochemical pActivity 7.9
- MEN1 (menin 1): biochemical pActivity 4.45
- THPO (thrombopoietin): biochemical pActivity 4.9
- HIF1A (hypoxia inducible factor 1 subunit alpha): biochemical pActivity 5.6
- DAB2 (DAB adaptor protein 2): biochemical pActivity 5.72
- DRD2 (dopamine receptor D2): inhibitor; biochemical pActivity 6.7
- TP53 (tumor protein p53): biochemical pActivity 4.7
